Organism: Homo sapiens
Source: SignatureDB (Staudt laboratory)

Genes (8):
HLA-A, HLA-B, HLA-C, HLA-E, HLA-F, HLA-G, HLA-J, LOC100507703

Gene list: MHC CLASSI NODE591
